Set: PMC2905036__F3
Species: Homo sapiens
Database: Harmonizome dataset PFOCR Pathway Figure Associations 2024
Description: Schematic diagram depicting the molecular mechanisms by which inflammation activates hepcidin transcription in the liver (Pathway Figure Optical Character Recognition, )
Study: PMC2905036
Link: https://pfocr.wikipathways.org/figures/PMC2905036__F3.html
Set type: pathway
Association: protein-pathway associations extracted from figures in published literature
Measurement: association by literature curation

Genes (7):
HJV, SMAD4, BMP6, SMAD5, IL6, SMAD1, STAT3
